MP_ABSENT_NODAL_FLOW
Mus musculus, MSigDB 2026.2.Mm, Mammalian Phenotype Ontology

absence of the leftward movement of extra-embryonic fluid at the ventral node; nodal flow is autonomously generated by the rotation of cilia that are tilted toward the posterior on cells of the ventral node and is the central process in symmetry breaking on the left-right axis; when nodal cilia are immotile or absent, nodal flow does not occur

Exact source: MP:0012093

Members (7):
Dnah11 Foxj1 Ift46 Kif3a Mks1 Noto Odad4
